Organism: Rattus norvegicus
Source: Gene Ontology annotations
Aspect: molecular function
Evidence codes: IEA electronic annotation; ISO sequence orthology

Genes annotated directly (1):
- Cyp27b1 (cytochrome P450, family 27, subfamily b, polypeptide 1): enables, IEA; ISO

GO term: secalciferol 1-monooxygenase activity
Catalysis of the reaction:2 H+ + O2 + 2 reduced [adrenodoxin] + secalciferol = calcitetrol + H2O + 2 oxidized [adrenodoxin].
Identifier: GO:0062185
Parent terms: is a monooxygenase activity
